Organism: Caenorhabditis elegans
Source: WormEnrichr library GO Biological Process AutoRIF Predicted zscore
Set type: genes predicted for the term from their co-expression with genes already linked to it

Genes (200):
cyp-13A5, npp-9, ippk-1, ced-7, zyg-11, hum-1, B0546.3, allo-1, B0511.12, T05E12.3, F54D5.3, C02F12.5, ZK930.2, C06B3.6, pod-1, ttr-5, E04F6.9, mtm-3, T09F3.2, nte-1, gldi-2, ced-1, T04G9.7, ppm-1.A, nex-3,
fbxa-189, ttr-51, F36F2.2, cyp-29A4, gldi-3, cyld-1, sms-1, cht-3, F11A5.9, ikke-1, pho-5, tbc-14, hipr-1, ule-2, sqv-5, ZK105.1, C44B7.5, M01H9.3, aak-1, cpr-2, F53C11.5, fbxa-182, lact-2, kgb-2, K09F6.9,
F08B12.4, lipl-2, acs-19, E04F6.8, lro-1, clc-23, C10G8.4, nhr-76, fbxa-60, cyp-34A9, clh-3, pitr-1, lact-3, fbxa-164, clec-146, scrm-1, slfl-5, C17G1.2, cyp-35B1, pad-1, btbd-10, T12D8.5, rev-3, sel-5, nhl-2,
F18G5.6, C01F1.6, pde-2, K09F6.7, F37C4.5, F17E9.2, hsp-43, F43C11.7, vsra-1, brp-1, M106.2, lipl-1, ttr-2, R11D1.1, clec-60, C32F10.4, fat-3, cyp-13A7, ptc-1, ZK688.5, Y25C1A.14, T03E6.8, R10E8.8, perm-2, svct-1,
asp-6, mtl-1, B0403.3, nspc-13, F47B8.4, egl-4, rskn-1, perm-4, scpr-1, rabx-5, F10E9.12, F54F7.2, vps-13D, gei-17, best-20, hex-1, lat-1, D2030.2, ilys-3, nmad-1, asm-2, tbb-6, nadk-2, cpr-1, F21A3.11,
ZK1290.5, par-3, let-765, clec-52, cpi-1, hil-1, Y51A2D.13, sma-10, cup-16, frm-10, ipla-1, math-38, lgmn-1, ule-1, suco-1, W09D10.4, alx-1, pgp-11, rfip-2, C25E10.8, K08F9.1, fat-2, faah-2, nspc-19, C08F11.13,
osta-3, R11F4.1, tag-77, W01F3.2, F42G2.5, cyp-33C7, F25E5.5, F45D3.4, Y6E2A.4, fnip-2, thn-2, spp-8, ipla-2, C44H9.5, lin-45, M01B2.13, T28B11.1, math-27, C53B7.2, Y51B9A.9, F31F7.1, hzl-1, R02F2.1, tbc-9, bath-40,
K09F6.6, C39D10.7, W03D2.6, cyp-34A5, fbxa-26, K07A1.6, F56C9.10, dgk-4, F42G2.2, dagl-2, ftn-1, mnk-1, efk-1, inx-8, dab-1, Y71G10AR.4, srlf-7, rict-1, C08A9.10, acl-12, inx-9, scav-2, kin-4, psme-4, T23B12.6

Gene list: negative regulation of pharyngeal pumping (GO:1903745)
